Organism: Mus musculus
Source: CellMarker 2.0
Tissue: Synovium
Condition: normal

Marker genes (4):
- Cadm1 (cell adhesion molecule 1): review (PMID 34539648)
- Dkk3 (dickkopf WNT signaling pathway inhibitor 3): review (PMID 34539648)
- Ogn (osteoglycin): review (PMID 34539648)
- Mfap2 (microfibrillar-associated protein 2): review (PMID 34539648)

Cell type: Sublining fibroblast, Synovium
Papers: Critical Role of Synovial Tissue-Resident Macrophage and Fibroblast Subsets in the Persistence of Joint Inflammation. Frontiers in immunology 2021 (PMID 34539648)
